Organism: Homo sapiens
Source: miEAA, miRWalk GO mature

microRNAs (67):
- hsa-let-7b-5p
- hsa-let-7c-5p
- hsa-miR-1-3p
- hsa-miR-122-5p
- hsa-miR-1226-3p
- hsa-miR-124-3p
- hsa-miR-1296-5p
- hsa-miR-1301-3p
- hsa-miR-132-3p
- hsa-miR-141-3p
- hsa-miR-146b-5p
- hsa-miR-149-5p
- hsa-miR-155-5p
- hsa-miR-16-5p
- hsa-miR-17-5p
- hsa-miR-181a-5p
- hsa-miR-181c-5p
- hsa-miR-186-5p
- hsa-miR-18a-3p
- hsa-miR-18a-5p
- hsa-miR-192-5p
- hsa-miR-193b-3p
- hsa-miR-196a-5p
- hsa-miR-200a-3p
- hsa-miR-200b-3p
- hsa-miR-200c-3p
- hsa-miR-204-5p
- hsa-miR-20a-5p
- hsa-miR-210-3p
- hsa-miR-215-5p
- hsa-miR-218-5p
- hsa-miR-221-3p
- hsa-miR-222-3p
- hsa-miR-23a-3p
- hsa-miR-23b-3p
- hsa-miR-24-3p
- hsa-miR-26a-2-3p
- hsa-miR-26a-5p
- hsa-miR-26b-5p
- hsa-miR-296-3p
- hsa-miR-30b-5p
- hsa-miR-31-3p
- hsa-miR-31-5p
- hsa-miR-320a-3p
- hsa-miR-324-3p
- hsa-miR-324-5p
- hsa-miR-331-3p
- hsa-miR-335-5p
- hsa-miR-342-3p
- hsa-miR-34a-5p
- hsa-miR-362-3p
- hsa-miR-375-3p
- hsa-miR-377-3p
- hsa-miR-378a-3p
- hsa-miR-423-5p
- hsa-miR-429
- hsa-miR-484
- hsa-miR-615-3p
- hsa-miR-7-5p
- hsa-miR-744-5p
- hsa-miR-760
- hsa-miR-769-3p
- hsa-miR-877-3p
- hsa-miR-9-5p
- hsa-miR-92a-3p
- hsa-miR-92b-3p
- hsa-miR-98-5p

microRNA set: GO0031532 actin cytoskeleton reorganization
